# low-density lipoprotein particle clearance (GO:0034383)

Organism: Rattus norvegicus
Source: miEAA, GO Annotations indirect mature

microRNAs (4):
rno-miR-125a-3p rno-miR-125a-5p rno-miR-30a-5p rno-miR-455-5p
